Organism: Bos taurus
Source: Gene Ontology annotations
Aspect: biological process
Evidence codes: IBA biological aspect of ancestor; IEA electronic annotation; ISS sequence or structural similarity

Genes annotated directly (7):
- PMEL (premelanosome protein): involved in, IBA; IEA
- GPR143 (G protein-coupled receptor 143): involved in, IBA
- TYRP1 (tyrosinase related protein 1): involved in, IBA
- PIKFYVE (phosphoinositide kinase, FYVE-type zinc finger containing): involved in, IEA
- KIF13A (kinesin family member 13A): involved in, IEA
- APOE (apolipoprotein E): involved in, IEA; ISS
- AP3B1 (adaptor related protein complex 3 subunit beta 1): involved in, IBA

Further genes annotated to more specific terms (3):
- HPS4 (HPS4 biogenesis of lysosomal organelles complex 3 subunit 2)
- RAB38 (RAB38, member RAS oncogene family)
- HPS1 (HPS1 biogenesis of lysosomal organelles complex 3 subunit 1)

GO term: melanosome organization
A process that is carried out at the cellular level which results in the assembly, arrangement of constituent parts, or disassembly of a melanosome. A melanosome is a tissue-specific, membrane-bounded cytoplasmic organelle within which melanin pigments are synthesized and stored.
Identifier: GO:0032438
Synonyms: melanosome organisation
Parent terms: is a pigment granule organization
Child terms with annotated genes: melanosome assembly (3)
